# cardiolipin biosynthetic process

Organism: Schizosaccharomyces pombe
Source: Gene Ontology annotations
Aspect: biological process
Evidence codes: IBA biological aspect of ancestor; IDA direct assay; IEA electronic annotation; IMP mutant phenotype; ISS sequence or structural similarity

The chemical reactions and pathways resulting in the formation of cardiolipin, 1,3-bis(3-phosphatidyl)glycerol.

Genes annotated directly (4):
- crd1 (cardiolipin synthase/ hydrolase fusion protein Crd1;mitochondrial hydrolase, N-terminal portion of Crd1 fusion protein): involved in, IMP PMID:29958934; IBA
- gep4 (cardiolipin synthase PGP phosphatase domain-containing Gep4): involved in, IBA
- pgs1 (CDP-diacylglycerol--glycerol-3-phosphate 3-phosphatidyltransferase): involved in, IDA PMID:9468529; IEA; IBA
- tam41 (putative protein Tam41): involved in, IEA; ISS; IBA

Identifier: GO:0032049
Parent terms: is a phosphatidylglycerol biosynthetic process; is a cardiolipin metabolic process
